Organism: Homo sapiens
Source: Enrichr library Jensen TISSUES (part 2 of 5)
Set type: genes or proteins expressed in a tissue or cell type
Resource: http://tissues.jensenlab.org/

Genes, continued:
LMF1 EML3 SLF2 C22orf23 EXD1 CD38 FAM149B1 IFT38 GYG2 NISCH ZNF671 H4C16 ARL6IP6 AP1S1 BOLA2B CCDC191 GALNT10 GRIPAP1 NOG USP17L18 GATA5 FMO5 BSDC1 MACF1 ERN1
ZNF77 ZNF223 C9JFK8 PPDPFL TENT5D SPATA31F1 DSG2 VWA5A CLCN7 KANK3 GPAT3 REPS1 COL8A1 PI4KB NECAB3 MICOS13 CACNB2 UBP1 TMEM252 GCOM1 NEUROD6 USP7 IL7 ZCWPW1 IDI1
GABARAPL2 ZNF846 TONSL PRELP KIAA1549 SLC3A1 ELFN2 RGS1 EIF1AY HEY2 CYB561D1 GPR65 GPR152 SPAG7 SLC20A2 AKIRIN2 H2BC8 NOTCH1 FGB TRIM60 A1BG TFIP11 CACNG7 MT-ND3 ZNF248
OVCH1 ARIH2OS SLC6A20 CT45A1 CMTM6 APOBEC3A SLX1B DIRC3 CC2D2A SMYD2 MLH3 FAHD2B ARMC9 CCDC198 TSC2 DEFA3 CILP2 LRRC37A2 RAD54L HEATR4 TAOK3 NFRKB ZC3H7B SIX5 ZNF778
MARCHF7 PRAMEF7 PEA15 HSPB9 RNF220 LHFPL5 USP17L15 GALR2 HNRNPA1L2 UTP11 CCT8 DCUN1D5 NBEA C9J9V8 USP53 HINT3 MS4A7 THAP8 ZNF273 SLC36A4 U2AF2 CXADR KRTAP21-3 BLNK QPCT
ADGRG7 KRTAP4-7 WNT3A RIPK3 NDUFA7 ARPC1A BNC2 ZMYND15 PCBP2 ACTR3 ENO4 ERAL1 TCL1A SEPTIN7P9 H2AZ1 CYP27A1 PPIE CEP85L HNRNPU AMELY AFG2A CTSW MAP7 OGFRL1 DCAF7
GNL3 ZNF529 ACER1 ATMIN DBR1 CLIP1 PLK4 HAT1 MLL4 ALG1L1P GUCY1B1 NBPF10 FNDC3B CDKN1A MRPL39 ANKRD11 CASS4 TNNC2 KRTAP2-3 TOB2 SIGLEC9 CAMK2N2 LHCGR AFMID C16orf46
TEAD4 SNRPB DPT WASHC3 IRAK4 COL9A1 GPT TSTD2 PSTPIP2 SLPI SRPK3 TFPT RPA2 FOXD4 EFCAB5 GSTT2 LIN52 GBGT1 C3 ORAI1 PSME1 KRT76 GALK2 SBNO1 CPA5
OR1B1 MYO18A CFAP77 SLC36A2 EDN2 MNT GIMAP2 CRISPLD1 VGLL3 ZNF839 HECTD4 SLC26A4 CRK WNT6 MPPED1 KLF9 ANO9 C6orf89 BICDL1 VCF2 GMNC SERPINA4 C1orf21 ZNF667 ABCC9
TNR CD164 RCN1 PTPRH ZSCAN25 ZNF821 CHD1L PARD6G SLC5A5 ECHS1 D6RB28 SMCR8 SDCBP GOLGA6A DCAF17 ZC3H12D GEMIN4 Q6ZP70 SLC25A24 C20orf96 NME1 LDHAL6B ATP8B2 AP3M2 SIRAL2
BLOC1S3 FOSL2 CDK8 RNASE7 PKIA RC3H1 TGM4 NFKBIL1 GPR18 POM121L12 GID4 CTSK SLC61A1 LAYN HEXB MRPS23 AKIP1 SPATA21 ERMARD STK35 TMEM259 THNSL2 DHCR7 CCDC122 H2BC11
CACNA1G CNPY3 PFDN2 YIPF6 ZNF808 SPANXN3 RTTN HSPH1 IFNE SNUPN TESPA1 MVP OTOL1 OTUD4 C19orf12 LAGE3 AIG1 MFF SLC35A2 MPLKIP TNN RAB7A BBX HES7 TGFBR2
FGFR3 PRADC1 SHOX PRPH2 C10orf62 ELOB ULK4 DNAJC18 GRK5 PRKCG LRRN4CL KTI12 KLHDC8A ADAMTS14 MYO16 RTF1 LAMC1 ZCCHC24 AFM ACCS LY86 LRCH3 SPATA24 NFX1 NRDE2
FAT3 TSPY3 RANBP2 TLR5 MOCS1 SELENOS DHRS3 TIGD3 CIMAP3 ATP5MJ PSMA5 SMIM21 PALM PDCD4 GIGYF1 ZFP36L2 FDFT1 C1orf146 LRRC46 MFSD12 YIPF7 SEMA4D SLC10A3 ARHGAP15 RPL10
HOXD3 CTAGE9 APOBEC3B COX18 DMBX1 PLOD3 ABHD13 PABIR3 NAALADL2 OMA1 COL11A1 GGNBP1 AGGF1 CASP16P H2AX ZFP37 TMEM37 RAB3GAP1 GRM4 B3GNT5 LINGO4 SMO LRRC23 BLTP3A STIM1
ALDH4A1 IL4I1 KAT2B EVI5L PRR5 MATR3 CT55 PPP1R3B TFPI TJP2 PPM1J GATA3 ZNF835 ALDOB HGF LMOD1 PLA2G7 KLHL6 HSBP1L1 ZNF213 MGA ALG1 RHOH MFN2 MUC15
KRAS CKB PLCB4 NDUFS5 RPRD1A TMIE GIGYF2 TPP2 ELF1 TASOR EXD3 FOXO3 GALNTL6 MTHFD1 FLT3LG TTC23L GRM2 FOXO6 MINDY3 MSRB3 PIGK TENT4A RNF103 PHC2 HAUS5
MARCHF11 NFAM1 GFM2 CCAR1 GLIPR1L2 CCDC170 CDC42EP4 PATE4 GABRR2 CCDC69 SYNJ2 CLEC16A UBA5 DNAJC28 MEGF6 VCX3A RGS19 MSX1 MEIG1 PPM1M FBP1 FKRP KCNK10 MOCS3 MON2
PSTK MARCHF9 GSTM5 WWC3 CACUL1 CCDC110 SIX2 CMKLR1 ARL11 CCNK BPHL GPR150 ITGB5 B4GALT5 C22orf31 ERCC8 TRIM40 SIRT1 ANKRD18A CCDC15 TRIM51 ZNF563 COMMD10 GLCE GINS1
SLC35B4 DSE ALDH1A1 WWP2 INF2 TGFBR1 GPHN CNOT7 ADAT2 ROM1 SLC6A17 FIGN RPE PAXIP1 OTX1 ZYG11B CCDC7 MED30 LZTS2 FAP GPRASP2 GDI1 NOB1 NHLH1 MRPL55
ZNF215 VEGFB HSPA4L ELOF1 LIAT1 IMPACT CABP1 G6PC3 GPSM2 METTL4 GPX8 AVL9 ROBO2 TCP11L1 FTH1 UNKL DLD LMTK3 NR2C2AP ATP6V1A NLRP13 STXBP1 FANCI CCDC60 SPRR2A
ELL3 AKR1D1 OTUB1 SH3RF2 BCKDHA TXNRD2 MBD4 TMEM175 METTL25 GALNT1 FADS2 FBXO38 ASIC1 CREBBP PIM3 AASDH FBXL16 DCDC2C WRAP53 SRC COL7A1 SOWAHC ZNF488 APOC2 SPOCK1
GRM1 LONP1 DNAH9 CDA SWAP70 FEZF1 ZNF555 BORCS5 CNNM3 BEND6 GCAT TCEA3 SLC5A9 HIRIP3 FCN3 CXorf66 CDRT15P3 SEC23B FHIP2A BRF2 EIF3CL TRIM50 CASP5 MEIOC CERS3
CD14 ART4 C9IYQ3 ROBO1 IFIT1B ADARB1 TNS4 DNAJC17 WHRN NDUFA10 GPR45 HTR4 CTNND1 COX6A1P2 SPART AL583828 MRPL16 SPINK5 EXOSC8 LRRC63 NUP188 MAP1LC3B2 HTR1E QSOX2 PLP1
MAGT1 STMN2 MRPS30 ATF1 EDNRB INHBA PIEZO2 TSSK4 SCGB2A2 PLP2 ADCY9 SPRED1 CHCHD5 PREPL UBE2G1 ILKAP PRTG AGFG1 SEC14L5 CAV1 ZNF788P C2 ZNF672 TMEM208 NTRK1
PRR30 RBMS3 MGAT1 PPEF1 ADGRB3 HARBI1 CRYZL1 TRAPPC1 SF3B2 ZUP1 TMPRSS6 FLOT2 CRTC2 IRS1 TAX1BP3 CLVS1 LIN54 ABHD17B BPIFA3 NDUFV2 IFITM5 CRELD2 SCG2 CHRNA5 MED28
CXCL8 NMRK2 LRRC55 SNX7 GFPT1 ATP5MK AMER1 ERP44 TUBG2 USP36 Q4VWZ7 UBE2Z SLC29A4 ITPKC PDCD11 EFL1 TP53BP1 NAB2 INSL5 GCSAML CHTF18 SCN3B KRT1 SYCN NSD2
SLC17A1 CSNK1G2 CARTPT CENPP CDK14 RIPK2 IGLL1 ADAM30 UNG SPATA8 ANTXR2 PDYN JTB FLG KIF5C MYL6B PNMA1 PPP2R2D MTIF2 C2orf68 SH2D4B PLEKHH2 OR4M1 RASA2 CLEC1B
PGLYRP2 DOCK8-AS1 DSCR4 ARL14EP CHD3 HS1BP3 STMN3 DNM2 SENP8 C5 UBE2C TSPAN31 PPP3CC RNF8 TMEM176A H2AB3 FDXR DPP6 TRNAU1AP PPP2R1B SNTG2 IL1R2 PRORP VAMP3 TBC1D8
RPL30 ASIC2 GTF2H4 CBLN3 IL1RAP FRMD3 FNIP1 ARL5B ZMAT3 MIIP TOMM40L TNP1 DNMT1 KCNC4 ZNF133 ECD JHY TOPORS BSG ARHGEF10L SH3GL2 CLK2 PCTP HSF4 FGF4
SCAMP4 EID2B FCMR ELOC NUDT19 MTMR3 FAAH RAB40A SEL1L3 USP50 FUCA2 KIAA1549L MIS18BP1 TOPAZ1 ADAMTS16 ZSCAN29 LSR USP17L2 IL1RAPL1 GAGE12F TMEM255B MAPK11 METTL23 NOX1 BEND3
PYCR1 TMEM69 GNS SLN SLC39A8 FSD1L TRABD ITGAX TIMM9 BTBD1 TEAD3 PCBP1 ZNF507 REEP6 DDX20 TNRC6B GALNT17 MTX3 BMP7 BUB1B CPLX4 WDR49 MYL10 SFRP2 ZBTB7B
CYRIA SLC30A10 ZNF658 ACOT7 FGF12 CDR2L NUMB MCF2L2 SBNO2 PON2 CSNK1A1L CDRT15 MTSS2 CTNNA1 CLIP2 CAT CDCP2 KRT6C TWIST2 BAZ2A ZNF724 SLC25A3 HOXC12 TBC1D17 PALB2
SLC25A14 CCDC38 LHFPL7 AQP11 C2orf69 DAOA BNIPL TRIM49B FAM153B TNFRSF13C CD300LG ANPEP MAPT TRMT1 NXT1 RIF1 ATP2B4 GPR75 HSPA1B ARPC2 CRTC1 AIDA LAMP5 GMFG PGGHG
FOXD3 DPH1 STOX1 OSTM1 LRRC69 POC1B LSP1 C2CD4B PHRF1 LUM ASAP3 ZC3H6 ACAT2 SH3RF3 TPCN2 STK25 MBD1 VWA1 CHAMP1 PLCB1 SPANXN2 PLK5 MTX2 ZNF2 RAB22A
CNOT4 CCDC183 MFSD2B CTRL IARS2 RPS8 HERC2 ENTPD1 NOTCH2NLA QSER1 TMBIM1 ERFE ZDHHC13 ZNG1F LZTS1 ARMCX2 PLEKHD1 KIAA1210 CTHRC1 KMT2A DYRK1A ACOX2 SBK2 OR2T11 GNAI2
GABARAPL3 PABPC1 ISCA2 DKKL1 KEL SCARB1 ZNF347 EXTL3 SMTN TMCO1 CPVL TMF1 LOXL4 AOC1 ATXN2 PACSIN1 SLC25A20 ZDHHC7 I3L0F6 SPRR2G ETV3 KLHDC9 RMND5A TEX19 CASP1
BCAS3 DHX35 SLC16A12 CPT2 LAMB1 HHIP ODF4 UBTD2 PELI3 PRDM5 ABCA7 TNIK LINC02898 KRCC1 DOCK3 XYLT2 FREM3 LNPK TCP10L3 ZNF76 PSPH AASDHPPT OSTN GARIN4 SGO2
WHR1 TCTA DNAJC5 CNIH2 ABHD8 UBR4 ZFAND1 JPT2 TBX10 CDC25B ABCG4 SGCD TIGD4 LECT2 PPME1 HACD1 SHPRH DNMBP GLRX2 LRRC31 CFAP65 CRHBP IGSF11 HPCA CTC1
SIN3A CETN1 MIOX IFT46 IFITM1 MTMR8 TSSK6 ZNF575 FLT4 NOPCHAP1 ELOVL6 SLC25A51 SLC8B1 DAB2IP CUTA SVIP CDK2AP1 NXT2 SRSF4 GAPDH HNRNPA0 GDF11 P2RX6 MYADM AGR3
HOMER2 PPP1R12B LARGE2 SLAMF9 TBL1Y ALDH6A1 TBC1D7 HSD17B14 TMX3 TBC1D31 GRAMD2A MGAT5 ENTREP2 RIPK1 DLG1 H7C2C1 ROCK2 GRIK3 RPS20 TUBGCP3 RTF2 STK38L DOK1 CCDC78 E7ENX8
AMOT ATG16L2 LRRC61 LYLDT1 BHLHE23 VSNL1 GNB3 NCK1 MACROH2A1 LNX2 SHANK1 FDCSP PAK1IP1 PPP3R1 HINT2 ADGB LAMA5 METTL25B HCCS COL15A1 ZNF16 TPH2 ZNF382 NDP PRAMEF2
SPHK1 ACTL7A ZNF568 SLC39A6 NEBL PDE6A CRBN WWP1 LRFN4 DQX1 GUCY1A1 COPG1 HADHB IGHV3OR16-10 RBMY1A1 CASP2 ACKR1 PCDH11X ASH1L RING1 PTPRS ITFG1 NLRP7 PRR22 CD69
CCDC134 IL7R COXFA4 SUPT3H KAZALD1 CDY2A ZBTB22 ABCB1 ATRNL1 ERGIC1 LSAMP CDC27 CS LRRTM3 TMOD3 P2RX3 MCM5 MRPL27 SELENOI CLCN6 ATP6V0E2 FEM1B CHST13 IL18 TRIM3
PAGE2B FBXO2 ECH1 PNRC2 NEXMIF EPHA2 ACSF3 PDIA2 MRPL18 TRABD2A TFB2M NSA2 WDR36 RPS10 OFCC1 SNN KIAA0232 SCP2 RAD51 NAAA FRS3 ARHGAP21 HNMT YY1 ALG10
GTF2I TM2D1 CLXN PXMP2 RTEL1-TNFRSF6B TMEM132B TOP3B SCEL CBY3 STK38 PLEKHA3 ITGA9 HSF5 STK31 DCLK1 NEUROD4 SLC2A1 JSRP1 CCDC169-SOHLH2 UBL4A ZPR1 ZCCHC4 LATS1 ANGPTL1 GSDME
IRF9 LHX2 SSBP2 PIANP EVI2A MAGEA10 ANKRD27 CALHM3 SEC14L2 ADGRG3 ARFGEF1 HNRNPA3 TREM1 MAPRE2 STIP1 TRA2A PRKAR1A WT1 SPIN1 COL22A1 KHDC4 SAMTOR FAM76B IL10 KIF13B
MXRA8 TPI1 HEBP2 ZNF565 KHDRBS2 BPNT1 CARD10 DCTN5 TFE3 CD22 DEFB127 PHYHD1 BBLN DNHD1 ARSH H4C9 FKBP8 AKAIN1 ZNF148 ARPC4 PRUNE2 CHAD RUMY3 PDLIM5 RPP40
MAP3K6 ADGRF1 SDSL CFAP47 INTS6 PDE4C LRRC53 C2orf42 LINC01551 MRPL10 RASGRP2 PMVK PDLIM7 NPY PITPNM2 POLE3 GUF1 DNAJC21 AR TCEAL7 HBA1 AIFM3 POU6F1 CCDC169 SYT4
HADHA ACSL5 CAV2 THTPA HDHD2 ZFHX3 SP100 PLA2G2A RFLNB COL12A1 TENT4B ANAPC16 ITM2C ACAT1 TPM4 EIF2AK1 COG5 CREB3L2 PSMB2 GJB1 MUM1 MTERF2 ADCY4 CYP24A1 BEST3
SMIM24 ALKBH1 PTPRU A2A3Q1 C6orf47 ESRP2 ZNF676 MAGOHB VAMP7 SIRPB2 ADGRE2 TIPARP KRT23 DEPDC1B OCA2 NSUN6 L3MBTL2 LCA5 S100A14 SOX9 CTTNBP2NL NOP9 CDK20 TKT C5orf22
DYNC1I2 SLC48A1 CCDC154 PRR33 KCNA1 PIK3CA TRAT1 MRM3 ZFAT UFSP2 TAL1 CNOT10 PLD5 CGB7 NDOR1 COPS6 SETMAR ARB2A RPS3A A2BGT6 CTTNBP2 APOO PEX13 SFR1 OR6B1
TSC22D3 MRPL35 GRINA F13B IKBKE RPL22 HAP1 AHNAK2 RANGRF CHADL MATCAP2 HIGD1A DDX50 PPP6C DLST BRCC3 TNS1 UTP3 DNPEP BEX3 VXN AKAP12 NOM1 CALML3 MDGA2
UEVLD VGF GPR39 CIB3 C1QB ANHX GPR148 FGF23 TMEM176B KCNG1 NUTM2A SND1 SLC25A28 ATP11A RPL35A XAGE2 ADGRD2 SELENOF TMC3 BPIFB2 TCF7L2 FAM201A ZNF518B CEACAM8 SPOCK3
H3-5 CTAGE4 TSPAN17 CORO1B TTLL11 DOCK5 TMEM91 LHFPL6 EIF3J RPL24 ROR2 LST1 COG7 SV2B CACYBP PTPN18 RPL31 PRSS8 BTN2A2 ADGRF3 B4GALNT1 AANAT TPR DOC2A OR14K1
CARINH ALDH1B1 TAF2 DEFB110 RALA PLCD4 GADL1 EEF1AKMT3 IFNB1 SCX PSMG1 EPB42 TBX4 HNRNPUL1 ZXDA TCEAL6 TRAPPC3 PVRIG UBFD1 TRAPPC5 CRIPT VNN2 ITGAM ADSL DLK2
SOSTDC1 NADK2 TBCE LPA RAF1 SMG1 SPNS2 TP53TG5 UTP6 CT47A2 MEF2D AGTRAP DNAJC6 GEMIN6 CRIPTO MET E2F2 MYLK2 CACNB3 THUMPD3 TG FEM1A DHRS13 TNS2 STOML2
TMEM101 FIGNL1 ADRA1A CAMKMT KIF5A PRIM1 RFX6 ESRRB UBE2J1 CIAO2A MAD2L1 ARHGEF39 PPP4R4 ECI1 PRM2 IDE CADM4 N4BP3 TATDN3 TSNARE1 TKTL2 ARHGEF7 LINC02908 RGPD4 ANKRD13A
SPEN GAGE12H MRPL50 RIPOR1 DYNLRB1 SMCO2 HGFAC ZNF468 ZNF146 TSC1 BICRA NAA15 LURAP1 EIF4G1 CKMT2 CLEC4A IFNA6 ZNF18 KRTAP20-4 ELP6 ZNF385B ZNF33A SFTPD CAPN10 DOHH
PRTFDC1 SYCE1L PSMG3 COPS3 UBXN4 IFI44 ESPNL PID1 TEX28 MCC LRP12 PARD6A KIAA1586 DNM3 DOK5 CCDC144A NDUFAB1 PPP4R3B ENTPD7 PHYHIP PEX14 ADGRV1 PSG8 SLC1A6 WDR5
NAT2 C22orf15 REEP2 SCN2A KLHL24 CLN5 TECTA PRPF40B NOP10 OAF SLC52A3 ANKRD33B GAL UGP2 MAFK CIPC STK26 C10orf88 PPBP C9orf72 KIF1B ZNF43 LRRC7 GMCL1 MIMS2
NLE1 DPPA2 FIRRM SAMM50 ZNF593 C1orf216 KIFAP3 TMEM70 KIF2A LINC02870 NFATC2 FMO3 CYP2C19 RASL12 DDX43 TP53AIP1 CAMK2N1 FBLIM1 ATP5PO ZNF582 CDK13 FKSG49 EBNA1BP2 FGD5 MRPL23
CSKMT PHF8 CNTN6 EPB41L5 LOC151174 PGPEP1L CEMP1 ARL5C ZNF319 HCRTR2 ARHGAP9 MAX POGK MBTD1 PACS1 TWIST1 RIMBP3B DNAJB2 ADAMTS12 RHPN2 PPM1F PCF11 TUBGCP2 S100A16 HERC5
DAB1 FAM120AOS GNG12 SH2B1 UNC13C RRAGA GRHL1 POTEI C6orf62 TRDN MRPL41 ZRANB3 SLC35D4 RIOK2 E7ERG0 PET100 SCNN1A BTBD19 PPP4R1 COMMD6 FCHO2 STARD8 ANKRD12 SLC25A25 DIABLO
EIF4A2 DLL1 STAC2 IFT122 PPM1L YTHDF2 CT47A11 COL5A1 OTULINL ADAMTS17 MRAP TBX5 SVOPL UHMK1 RTP3 TMEM87B COX7A2 CACNA1I AFG2B AMPD3 SLC14A1 SAA1 ARSG NCKAP5L CDK7
FUT2 CERCAM NANP RARB CDKL2 PNPLA5 IRGC DYNC2I1 GPT2 SNRPC MBNL1 RNF208 OR10A7 CHRNA7 CLNS1A SEC62 TAFA5 ZNF786 MARCHF6 EPOR CTXN1 ALKBH4 KIFBP SS18L2 MYO3B
KM-PA-2 TK1 IGFBP1 ANKRA2 KPNA7 RS1 NDST2 LEF1 SYNGR3 FAM184A AMY1B POGLUT2 EDEM3 ZNF75D BCL7A OR2K2 HACD2 ADCYAP1 FRMPD1 KBTBD4 STAT3 CXCR6 KLHL26 PGAM4 AKR1C1
ANG DUSP6 INTS11 ST6GALNAC2 MCM6 ADAM32 HSD17B6 PDZD9 CCDC61 ARHGEF2 ZNF573 BRD9 DEMA1 CCDC88B RIN3 STX3 UTRN APOL2 OXLD1 SKAP2 CFAP144 GTF2A1 SNX9 ZNF20 N4BP1
ING3 ZNF496 ATG4C KCNE4 ARF1 TRAM1L1 PAPPA2 DHRS12 TLCD1 MYH8 SPTSSA CYRIB OR10A5 SRRM2 SLC7A4 ANKK1 PIEZO1 FANCB PICALM PUM3 EFEMP2 WNT2B EOGT SNW1 RNF41
OR2D2 TRPM7 SLC2A4 PIGB OR9I1 OVOL3 FRK HDAC7 PORCN HLA-DMB CMBL VCAN DPP4 ZNF567 LITAF ADGRD1 MYH10 SPANXN5 TRIM39 SOWAHB CATSPERT DNAJC22 CRYGD ZNF711 PLXDC1
ZNF662 NR5A2 ADAM7 ZMYND8 OCLN SC5D ASPH OR4K1 ERMP1 PABPN1L APH1B ZBTB16 ZNF484 SMYD4 H2BC10 SYMPK RPUSD1 IFNAR1 TAF8 REG3A KCND3 KIR2DL2 DMWD ATP9A DNAH8
LCTL ZNF655 SAMD13 POLR3K IQCF1 CLSTN2 ELAVL1 FOXQ1 OCIAD2 RPL8 KIAA0087 FSIP2 BHLHE22 NCAPG2 PSME2 RPS6KA4 DBH CYP7B1 STN1 LGSN GSTA2 ESRRA ZNF346 GGN BCL10
FBL RDH10 DMRTB1 KRT25 FERMT2 PIN4 SLITRK1 GRIK1-AS2 MYOZ2 VKORC1 TRAF1 PDXP E7EMW9 EPS15 RHOBTB3 HELT USP54 C1orf141 TRADD HOXC10 POLR2B SLC30A2 NSDHL LRRC66 PKLR
APRT E2F8 IMMP2L JRKL LANCL2 OTOP2 HUWE1 CYBA ADAM17 VAT1 CGN ATP6V0A4 SLAIN2 ANKS4B MPP7 C9orf85 PLAC9 EIF2A SCP2D1 FAXDC2 PASD1 FRAT1 F11R ZBED10P EXO1
ATAT1 NKAIN1 GJD2 NDUFB11 XRCC5 YIPF2 TNFSF10 AFAP1 EDNRA MGC39584 MAGEC2 LINC01548 DENND3 DGKH SUMF2 CCDC70 SIGLEC8 BIRC7 PTMA FUT3 SLC23A3 DBNL FBXO25 SOCS3 EVPL
GXYLT2 PIK3CD CHRNA4 LINC02692 STPG2 ALG5 MAP1LC3A NUP43 PSMC5 VWCE SAMD4A HBD FBXW10 ZNF624 TWF2 ALG13 IDH2 RLIG1 GOLGA8F TP53BP2 SRSF7 SH3YL1 GMPR NBR1 GRHPR
ZNF274 GLG1 ELF2 SIMC1 FABP7 WDR37 ARMH3 CCNE1 TMEM31 RUMY4 KLF7 PEX10 SNX4 RPL11 BCL2L14 APOE SLC36A1 FABP6 ZRANB1 ZFP36L1 USP6NL LARP7 CDY1 BPIFC EZH1
RTL8A VEPH1 FGF10 FBXL13 STING1 PDLIM2 NCKAP1L ACAD9 LRIF1 CSRP2 NBEAL2 HPSE BNIP2 HOXB8 SENP6 CEP126 KRT6A NAT8 CCDC138 SERPINI2 MT-ND4 PALS1 SMG7 IGSF1 PSMB9
RPL18 ADSS2 CWH43 LSS NPHP4 PIK3R5 BTG2 GPC2 IGDCC4 HBS1L KRT38 PSMB8 MAMDC4 NFAT5 UPK1B CBX5 ARC NBAS AK9 ATF7IP MARK2 DCAF15 LIPN LINC03122 GAR1
IRAG1 SERTAD2 MEIS3 OSBPL3 TMEM167B TRPM5 SEPTIN4 ONECUT2 FRZB MED19 MASP2 TRIM69 VLDLR ADGRG2 POLD4 ACSS1 SLC25A48 DIPK2B GEMIN8 KAT6A LZIC CFAP58 GSKIP HDAC3 LTBR
PCMT1 RNASEK-C17orf49 TERF1 PDE12 KCNQ2 API5 MANF NXF5 USP26 TDRD6 TMEM225 RBBP6 OTUB2 LOC101060440 FAT2 CEP192 EIF5A2 OLIG3 DAZ4 REX1BD PPIP5K2 C5orf15 BARHL1 COA5 S100A8
GNA11 RNASE6 ZNF443 PIP SSRP1 ANGPT2 CEACAM18 MAPK8IP2 RBMS2 WDR27 MYOM2 ASB5 SH3BGRL3 SIAH1 COXFA4L2 SCAF11 ZP2 LAMA4 ENKD1 LINGO1 CCDC140 HNRNPDL HSDL2-AS1 ENY2 HDHD5
PADI3 INHBB HPS6 IQCC CASTOR1 PNMA2 DDX49 PLCXD3 CDS1 CCN1 GIMAP5 CNTNAP3 EIF1B FBXO33 HSPA12B CYB5B MT1E IRS2 NXNL2 ADAD2 MRPL34 PSG3 FCER1A CFAP53 BAIAP2L1
GSTM2 ZNF395 FAM89B CHD6 NAP1L3 C1QTNF1 NGRN LDLR VAT1L AGAP6 CFAP20 ST7L UTP20 HELQ PIAS4 ADGRG1 ATXN1L ZNF431 GNB1L FAM20C CDKN2D PRELID3B SIGLEC6 TSEN2 ZNF229
C14orf39 BTN3A1 UBA52 POLE DDX21 ATP5MC2 RAB19 XK NR4A1 KRTAP2-2 PHLDB2 PLS3 EYA3 SIGLECL1 RTL8C GRHL2 CTDSP2 RNF150 RFFL MBIP SLC18A2 HSPBP1 USO1 FXYD6 LCA5L
AHSP VDAC1 CENPM NUP62CL LIPG DAPP1 NAA16 C1orf198 PHB2 MRGPRG RFPL4A MAST4 CMTR2 STK10 DNAI1 EML1 H2AC18 DET1 CALY SEMA4C H2AC25 PAX6 CD300E PRDX3 DAZAP2
SLC34A2 DYNLT2 IDUA PSG9 FAM47C WSB2 LRRC75B TBCCD1 LMNA WDR13 KCNAB3 FAH SERF2 DTD1 PRKD1 PLPBP OR52N1 MMP16 NAV2 SLC22A17 SEC14L1 DOK2 PEAK1 SERPINF1 LONRF2
APOBEC3C MAGEA3 RPS23 RASSF1 UIMC1 C4BPA ALX4 MAGED4 C12orf42 RANBP10 TGFBI SPATA31A1 RTP5 CORIN ZDHHC16 ZNF385C NASP PPP1R16B TOE1 BKGD LRRC26 ACTN4 ACBD5 NT5DC4 C8orf34
ZSCAN4 NPEPPS SLC67A1 ZCCHC9 CATSPERD HDAC11 FNBP1 CDK1 COL18A1 APBB1IP PRDM15 FLOT1 C11orf91 SSX2 NUDCD1 PDK2 CYYR1 AHCY APEX1 CYP4F31P STEEP1 RBMXL2 CCDC86 KIAA0930 EMB
AKT1 B3GAT3 PDCL CTAG2 RPL36 COX5A MED13 SLC7A7 STEAP3 C1RL FCRL3 GCNA NEK8 HTR3B PHF11 PLAAT5 PDE3A CLRN2 PFKFB2 NOTCH2 RAB38 TMEM150C SFSWAP RACGAP1 KCNK13
PRAMEF13 TMEM26 LINC02901 KDM3B AP5S1 EXOSC9 IGF2BP2 ARHGAP39 CCDC8 CT47A9 CYTH2 LOH12CR2 FREM2 FZD8 TRPC1 WDR12 AGPAT4 CCNT1 FGF8 DMRTC1B MYOZ3 SHISA9 SACK1B BEND5 TLCD2
UBR5 DNAL1 SEC22C KRI1 MTM1 GOLGA6B GNG5 WDSUB1 RAD23B RBM12 NECTIN4 SLC4A5 C8orf33 YRDC TANGO2 CEACAM4 PDZRN4 HMGA1 CEP20 ALPK3 PRMT7 CTBS GPR160 ARRDC4 ATP1A4
ZIK1 YPEL3 ACTC1 RHBDF1 H4C15 PEG3 SMIM14 REV1 KCNJ2 CCT6B B4GALT4 DHRS4 HOGA1 SYT16 PDIA4 ZW10 ZNF117 TXNDC16 MRPL2 DTL CABCOCO1 XPC PTK2 GPR183 NCOR2
RPAP3 CX3CR1 ALKAL1 ODC1 SNTB1 C18orf32 CETN3 CTAG1B DHX40 TEX9 ACSM4 DLX2 TRIM65 PLD4 PRPF38B SLITRK3 MAP6 C1QTNF6 ELAC2 EHHADH DPYD WIZ C1S PELI2 CYP21A2
KRT222 GFUS OSBPL9 DNLZ OR8S1 TUSC2 VAMP8 FAHD2A PLGRKT SULF1 OR13G1 NPLOC4 EIF2B1 DACH1 YY2 AK2 FAM221B MYLK MTMR2 MYOZ1 OGA PET117 PLEKHG1 PLEKHF1 SLC22A6
OPTN ITGAV ADAM8 SPINT1 PXN PTTG1 SALL1 TUBA1C ABAT TAF1D SLC38A4 CHERP SLC35G2 USF3 CPM SNURF CHRM4 SUN5 SPG11 GARIN6 NUAK2 RAB24 ORC4 ARHGDIA KRTAP9-8
NCLN DOCK10 RPP21 BTNL2 MRRF CADM2 C11orf71 NBPF14 SMYD1 PRH1 F2RL1 SCMH1 KIF16B TOGARAM2 STK11 RSL1D1 RNF40 GSPT1 EAPP STIM2 LAMA3 TCF7 SMDT1 GSG1 ACSS2
KDM4A HBM PKP4 DNAJC14 RBM28 POC1A SLC25A5 LAT SEM1 BFSP1 MYRF SLCO6A1 IFT22 ZFPM2 CLP1 MAOA CPSF7 BIRC2 AIP TCF25 CT47A12 ZNF589 THY1 ASF1A NPC2
CACNA2D1 GRID2 PDCD5 KCNA3 CLPTM1L KMT2C NAMPTP1 SNHG28 PHC3 CMC2 CFAP221 SF3B6 TRIM46 POPDC2 FASTK LYZL6 ZNF813 TOX CNRIP1 PBX2 SRD5A1 FGL1 KATNB1 DNAH14 RENBP
JPH3 SHOX2 HOXA1 CLDND2 VMP1 RAC2 WDR3 CREB3L3 ZC2HC1A ACAD8 CLECL1 SNX22 CNBD1 UBE2R2 FZD5 TRMT2A MACROD2 PRM1 NHERF1 TTC29 TMEM164 NEFM P2RX4 VEZT LRP2
ERCC4 ACTR10 METTL8 LMO7 CCDC22 PROX2 FBXL6 CTDSP1 TOR1B SPMIP3 C5orf52 HES3 GLI3 BRF1 ALDOA ARHGAP25 ATP6V1E2 TPTE MAGEC3 TMEM65 DMAC2 SPAG1 KANSL2 DPH3 TNNI3
LRP3 CDC16 PSG5 Q9P1D0 CBY2 RTP2 CORO2A RECK TMSB15A VPS54 LAMB3 TIPE3 PCGF5 DKK1 SLC44A3 SYNE2 MUC6 ACSM2A CLEC12A INPP1 C4orf50 REV3L HTRA2 CLCN5 NOL4
MORF4L1 CLDN25 CYC1 GARIN5A OIT3 FOXF1 LELP1 F10 MAS1 NDRG2 DHX58 FTCD COQ8B CADPS ITGB4 C6orf163 TMEM150A SLC16A1 SLC9A3 EIF3M RINT1 RNF222 TMSB4X HAND1 ACTN2
EPC1 LOC388849 UCK1 CPS1 ZNF836 RPS27L HMBS CCDC9B SCG3 MAGEB17 ZNF26 ACVR2A SUMO1 MSI2 SLC15A2 FAM167B PJA2 ATP6V0D2 PSMC3IP LCN10 SRSF11 TSTD1 ATP1B3 NDEL1 PSMB5
ACAD11 BANK1 HLA-DPB1 KIAA0319 TMEM202 HTATSF1 SEC14L4 MID1 PRAMEF8 FIZ1 IFNA21 CYB561A3 BCL2L13 SRD5A3 EPN2 PAM16 WDR35 SERPINB13 TCF4 UPP2 TTC9B ABCG1 POLR2K SNX1 C11orf68
TNIP3 FGR VPS13A RBBP5 POLR2L UPB1 SULT1C3 INSR YLPM1 FGF13 WLS RNF133 NEMP1 PPP1R11 ADD1 CDKN3 FETUB TOMM34 SEC16B DSC2 SLC39A11 KITLG GPR32 GPRIN1 ZNF45
PKD2 TWNK NHLRC1 ZHX1 ATP5MC3 ERI1 IFNL3 SS18 TRHDE GTF3A QDPR PCK1 EMC7 DXO HDAC6 CAMKK2 RNF149 APOBEC3D MPI TRAPPC2 IRF2BP1 POLR3B TUT7 PEX19 HBG1
PHEX SNRPD1 C1orf159 OSBP2 VWDE RNF24 NCKAP5 MYEF2 HPX DBF4 SHFL MRPS35 FGL2 MLXIPL RIMS4 ITPA FCRL2 NOL10 OR56B4 KIF5B RPF1 HYCC2 CFAP126 PRDM10 KRT10
ZCWPW2 RNF139 PVR USP30 RHOBTB2 RBKS MAPK6 Q8NAS8 DEPDC4 PRPF8 SDC2 SLC9A5 SLFN11 OR5A2 SEMA6D IFFO2 ORC2 SCYL1 ELP1 IQCH ABLIM2 PALLD BIRC5 CATSPER2 SKIC8
ERICH6 RAI14 SLC35D2 CYB5R3 RPL29 POLR2A LPL KCTD16 MED1 HEPN1 CCDC74A IPO7 PNPLA7 PDSS1 SLCO2A1 LOC101059935 TRIM38 ARFIP2 SERPINA7 ZNF121 EIF3A IFRD1 RHAG MSMB AKR1C2
FBXO15 HDAC5 AGAP4 COX10 LYSET SRSF5 TM4SF5 LINC02089 NLN ZNF831 ACTL6B HECA MIEN1 NUDT12 YARS1 AKAP6 TARM1 H2AC21 PTPN13 JUP SIGLEC5 TMEM131L USP38 TOMM5 LEFTY1
CHMP6 EMP2 PRRC1 CYP20A1 ZXDC REDIC1 PRKCB SPATS2L CREG1 WBP11 RGS6 OR2T33 IGFN1 H3C14 LINC03124 ACER3 WDFY4 NADSYN1 GDAP1L1 FKBP2 OAS1 VPS37B LIPE PNPLA8 DENND1C
NADK FLII SYTL2 HSP90B1 THAP4 IMP4 GPC5 SS18L1 C20orf141 ISL1 NOL11 GLT8D2 OR11H4 DLC1 ABCF1 GPRASP1 AGO3 COLCA1 SLAMF6 MRPS18C HMGB2 TMEM174 FBXO31 ZNF112 TOMM6
DNAAF3 ZMYM1 CDHR5 CAPS CDKL1 NDC80 CDR1 SFT2D1 CDT1 PLEK LOC100288332 USP14 HDX GCNT1 FCGR3A NCAPD2 VCX3B ARL13A RNF157 TAX1BP1 GIMAP8 PSMG4 APLP2 EMC10 C22orf46P
EHF RHOXF2B DDHD1 KCTD1 SPIRE1 DRC1 CD276 TMEM161B R3HCC1 RERE MMP2 MREG ZFP62 SQOR GEMIN2 WIF1 COLEC10 RIIAD1 DSTYK PTCD3 TRERF1 CFAP91 MARS1 TXLNB SUV39H1
CHN1 ZNF490 ABCA10 NRG4 ABCA12 ZFP2 ELOVL2 FMOD RSPH14 NCOA7 MIR1915HG F2 WDR86 LYG1 WDR83 IFITM10 CHMP1A CEACAM1 SCGB2B2 MTRR KCNJ11 PRMT1 GSTP1 EPS8L1 SVIL
CBLIF SLC3A2 NKRF TMEM167A NMBR MAP1LC3C BRIX1 RAB11FIP3 GRM5 TTC28 NDUFC1 ULBP2 GIT1 AKT1S1 CLSTN1 MMP23B EPC2 CARS2 RPP25 NCAN PAX2 ZNF816 ATG4B USP6 LACTBL1
AQP3 RUNDC1 SCAP BARX2 ANKS3 CWC25 MAGEE1 DLGAP2 ZNF224 CHID1 FIS1 KRT6B CCL24 SAT2 ST3GAL1 BORCS6 TRIM5 MOB3C NARS2 SOX30 SPAG9 MIDEAS GLOD5 CBS THOC6
PSG4 AP1AR GLCCI1 SPATA4 ERN2 BLOC1S6 DDIT4L PTOV1 CHST14 ROBO3 ADAMTS13 OSBPL5 PAQR4 ACTB SLCO1B3 H2AC19 ARL17B PABPN1 OXCT2 CEP250 PAQR9 F3 PCDHGC4 PLPP5 RETREG3
COA7 A8MUH5 IL17RB TEX13A WDR64 CHST8 ZNF267 POLR2G LIN7C DCAF11 GTF2IRD1 ENTREP3 ARL4A NDUFV3 PTPRF PIP5K1B AIMP2 LRRC74A ASCL4 COL9A3 CRYGS TIE1 RPS16 ARV1 ARMC5
TRIM66 CSF2RA SPATA31A6 PPARA TEKTL1 MRC2 CNPY2 GAS2L2 RETREG1 BMF URI1 PYGM NR2E1 TGFBR3 EDF1 CARD19 DEFB107B SNCG CD83 P2RY13 ZNF845 RESP18 NMT1 IFTAP LAT2
MC4R ASS1 VCPIP1 IQUB ATN1 DRAM1 CACNA1E FAM47A COX14 NUP42 SLC13A4 CIMIP2C LCN12 LOC100996643 GPM6B ROMO1 MALRD1 ADNP2 GNE ODF2 ZNF41 ANP32A FABP4 GPLD1 UBE3D
GTF3C2 CXorf38 SERPINB6 PHF21B UPK2 ZNF17 CPA2 VCP IQCF6 SIPA1 NOL7 TMPRSS11F TES DTNA H2AC7 U2AF1L4 ENDOG KCTD17 ATF3 EMILIN2 MID2 JPH1 EGR3 CCDC50 PRR5-ARHGAP8
SPTY2D1 SPRYD7 STAG3 GPR137C CDH9 PIP4P2 CCNYL1 ASCC2 VTCN1 VASH1 LRRC34 SYCE2 DUSP12 DPPA5 ACOX1 IGSF9B AGK SMIM20 ARSI ALLC PDXDC1 ZNF706 RORB CZIB DYRK4
C1orf87 AP4S1 RBM10 DCAF4L2 FAM184B KNDC1 MORF4L2 FBRSL1 CNKSR1 KLRC1 VARS2 KERA EPHA7 DEK TTL RFX1 RELB PLAUR CARNMT1 COL1A1 TRIM35 NRIP2 CPLX2 SBSPON PITX3
NSUN5 RCSD1 MCTP2 FBXO45 SLC52A1 NOC2L THAP10 POMT1 LATS2 SP140 LCMT2 APPBP2 BEAN1 SNAP47 HSD11B2 ALOX15B ZSCAN5A STPG4 H3C3 BCAS1 NIFK OR6P1 ADAM15 CD300LD-AS1 FBXO48
FOXL2NB RET UBE3C APOM CCDC62 BCS1L NDE1 UBE2A CTSV RAD21L1 MYPOP ADORA3 MAOB PEX39 PUM2 ITGA2 CBLB GIPC2 POLI NMNAT3 RNF187 RNLS IQSEC2 E2QRI0 GIMAP4
REPS2 MDGA1 MS4A6A RPAP1 DUSP14 HMX1 DNM1 SLC9A6 GOLGA6L3P C5AR1 UBE2N HIGD1C PSMD3 C6ORF50 LSM4 DBI CFHR2 THBS3 PROX1 EFNB3 RBM18 KRT12 TOM1L1 ZNF675 NLRP11
HDAC4 C19orf48P H0Y812 TMC4 ADAMTS9 LYZL4 ICAM5 CCDC87 PFN2 FLT1 GALNT13 SIRPD PRMT8 ANKRD62 CFAP36 PLEKHG7 NUSAP1 RAP1A RHBDL1 BIRC3 ZNF383 KDM3A SAGE1 NXPH1 FZD6
GHDC NLRP14 MTRF1 SLFN13 TMEM129 LEMD3 SLC6A7 RHOXF2 AOX1 MAFA YY1AP1 EGFR CARM1 SIGIRR CCDC182 CCDC40 SGCB LRIG3 RBM34 PLEKHJ1 PAN3 SLC9C2 LETM2 NPTX1 MAGEF1
KIF6 FGG ASAH2B MLLT3 CYP8B1 TMEM217 TARS1 IGFBP2 SYT5 SNRNP70 SLC2A6 P3H3 CDH4 ZNF571 POLR1G ZFHX2 RPL6 VPS72 UVRAG HRK CD163L1 MED17 TMTC1 CALHM5 OR2W3
PCP4 PDCD6IP ZMYM2 CSNK1D CCDC51 OR2D3 MYT1L TSC22D2 KCNRG CNTN5 MEX3C LARP4 GYS1 ZSWIM5 RIPPLY3 RBMY1B MTHFD2L STAB2 RALGPS2 TNFRSF14 ZNF492 FLNA LY9 H2AC6 GUCY1A2
TLNRD1 YWHAZ FAM110C ABCD4 SMC1A QKI AEBP1 USF1 RPRD1B TCHP DDX24 TYROBP FSTL4 NUDCD3 ADAM28 CCDC126 ADORA1 MPPE1 MDN1 KCNE1 BRD3 S1PR1 L1TD1 AKIRIN1 ZNF92
C7orf57 NRXN1 CHCHD3 ZNF510 PRDM14 LTN1 PLEKHH1 PRAMEF1 UCKL1 PRSS55 MTCH1 IRF4 NUP205 DPYSL4 SGTB OR10G3 DST FSCN1 HK3 BCAS4 GYG1 MBD3L4 TDP2 DHX34 H1-4
MBTPS1 CHMP4B FGF7 SETD6 TEX264 GOLGA8K TMPO ZNF780A HECW2 EPOP MAGEB3 NDUFA3 KLK14 RSPH10B2 OLA1 LSM12 ARFGAP2 FEN1 DRGX AL354898 COL24A1 ZNF534 IFNA4 CTCFL H1-5
MKI67 HGS COXFA4L3 CIDEB SPINK13 TNIP2 ARG1 IFFO1 MED12 PCOLCE2 ARMCX5 POR FAM81A EPSTI1 DBX1 RDX GFI1B MT-ND2 KCNJ12 DENND6B GATAD2B AVIL DIS3 OR4F6 ASPNAT
VASH2 TIGD5 CDY1B 61E3 ODF2L ATPAF1 PSMD14 THEMIS2 C16orf89 POLG CRNKL1 OGFR TEX22 CYB5R5 KRT84 UTF1 RHCE ALDH3B2 POM121 RAB2B TPM2 CCNJ HAUS3 TMEM50A SHROOM4
VWA5B1 PPP1R8 RPN2 MYC ATP6V1C2 CDK18 RWDD3 TMPRSS13 CMC1 EMCN CYB5D1 C1GALT1C1 TRUB1 HERC3 C6orf136 COL5A2 ARHGEF5 HYDIN PTBP2 SLC6A12 WDR48 OBSCN-AS1 MRO CASC3 ZNF626
KCNAB2 CDC23 ANKRD36BP1 MYD88 RNF4 SNRK RIPPLY1 ILF2 TAL2 MT1G DENND1A FHOD3 NDUFB10 CDKN1B DBNDD2 GAS1 NECTIN1 RCN3 CIMIP1 RIMKLA MIX23 GBP1 ARL5A CD200 COLEC11
SCAF8 LPAR2 C12orf76 DSC3 SLC25A52 EPPK1 MCM10 CFAP263 CTR9 ABCA2 FNDC10 EIF2S3B TSSC4 LRIG1 FUT1 FAAP100 DEFB134 SP8 SYTL3 IKBKE-AS1 HSPB8 TTC39B GFAP GATC CFAP90
TUBB4B RTKN PSMD5 RNF152 RNASE10 LARS2 ARHGEF12 USP28 GSPT2 SFPQ SH2D5 PSAP SEC14L6 TFAP4 DUOXA2 RUSF1 SAMD3 INTU ZDHHC19 GSTM1 GOSR1 RPL7L1 VAMP2 SH3BGRL2 VAV1

Gene set: Testis
